response to muscle activity (GO:0014850)
Homo sapiens, miEAA, GO Annotations indirect mature

microRNAs (50):
- hsa-miR-6753-5p
- hsa-miR-4659b-3p
- hsa-miR-485-3p
- hsa-miR-32-3p
- hsa-miR-329-3p
- hsa-miR-1304-3p
- hsa-miR-421
- hsa-miR-8485
- hsa-miR-544a
- hsa-miR-107
- hsa-miR-425-3p
- hsa-let-7b-5p
- hsa-miR-4311
- hsa-miR-17-5p
- hsa-miR-4762-5p
- hsa-miR-335-5p
- hsa-miR-607
- hsa-miR-23a-3p
- hsa-miR-5585-3p
- hsa-miR-3941
- hsa-miR-25-3p
- hsa-miR-190a-3p
- hsa-miR-485-5p
- hsa-miR-4798-5p
- hsa-miR-3140-3p
- hsa-miR-5011-5p
- hsa-miR-140-3p
- hsa-miR-4524b-3p
- hsa-miR-676-5p
- hsa-let-7c-5p
- hsa-miR-3671
- hsa-miR-98-5p
- hsa-miR-6875-3p
- hsa-miR-6083
- hsa-miR-1277-5p
- hsa-miR-378a-5p
- hsa-miR-603
- hsa-miR-4775
- hsa-miR-4524a-3p
- hsa-miR-1911-3p
- hsa-miR-362-3p
- hsa-miR-1178-5p
- hsa-miR-130b-3p
- hsa-miR-4668-5p
- hsa-miR-6890-3p
- hsa-miR-4659a-3p
- hsa-miR-4789-3p
- hsa-miR-130a-3p
- hsa-miR-8064
- hsa-miR-3124-3p
